Palmitoyl-protein thioesterase 1 (PPT1)
Therapeutic Target Database, clinical trial target

Gene: PPT1
Synonyms: Palmitoyl-protein hydrolase 1; PPT-1; PPT; CLN1
Class: Palmitoyl thioesterase
EC number: EC 3.1.2.22
Function: Prefers acyl chain lengths of 14 to 18 carbons. Removes thioester-linked fatty acyl groups such as palmitate from modified cysteine residues in proteins or peptides during lysosomal degradation.

Drugs by highest clinical status
Phase 3: Plitidepsin (modulator)
Phase 1/2: TSHA-118
